GO term: tRNA 5'-leader removal
Species: Rattus norvegicus
Database: Gene Ontology annotations
Description: Generation of the mature 5'-end of the tRNA, usually via an endonucleolytic cleavage by RNase P.
Identifier: GO:0001682
Synonyms: tRNA 5' leader removal
Parent terms: is a tRNA 5'-end processing
Aspect: biological process
Evidence codes: IBA biological aspect of ancestor; IEA electronic annotation; ISO sequence orthology; ISS sequence or structural similarity

Genes annotated directly (9):
- Pop1 (POP1 ribonuclease P/MRP subunit): involved in, IEA; IBA; ISO
- Pop4 (POP4 ribonuclease P/MRP subunit): involved in, IEA; ISS; ISO
- Pop5 (POP5 ribonuclease P/MRP subunit): involved in, IEA; IBA; ISO
- Pop7 (POP7 ribonuclease P/MRP subunit): involved in, IEA; ISO
- Prorp (protein only RNase P catalytic subunit): involved in, IBA
- Rpp25 (ribonuclease P/MRP subunit p25): involved in, ISS; IBA; IEA; ISO
- Rpp30 (ribonuclease P/MRP subunit p30): involved in, IEA; ISO
- Rpp38 (ribonuclease P/MRP subunit p38): involved in, IEA; IBA; ISO
- Rpp40 (ribonuclease P/MRP subunit p40): involved in, IEA; ISS; IBA; ISO

Genes annotated directly: involved in, ISO (4):
Rpp21, Ssbl1, Rpp14, Ssb
